Compound: NAPHAZOLINE HYDROCHLORIDE
Species: Homo sapiens
Database: DGIdb

Targets (7):
- ADRA2A (adrenoceptor alpha 2A): agonist; ChEMBL
- ADRA1A (adrenoceptor alpha 1A): agonist; ChEMBL
- ADRA1D (adrenoceptor alpha 1D): agonist; ChEMBL
- ADRA2C (adrenoceptor alpha 2C): agonist; ChEMBL
- ADRA1B (adrenoceptor alpha 1B): agonist; ChEMBL
- TAAR1 (trace amine associated receptor 1): DTC
- ADRA2B (adrenoceptor alpha 2B): agonist; ChEMBL
